Organism: Homo sapiens
Source: ChEA3, Enrichr query co-occurrence library
Content: the 300 genes that most often appear with the factor in gene lists submitted for enrichment analysis

Co-occurring genes (298):
NFIB, NCOA3, NFIX, TCF7L2, ZBTB20, PXDN, PBX1, PLPP3, LRIG1, DLEC1, ZFP36L1, EGR1, HHAT, FOXP1, JUN, CTDSP2, ZFHX3, TGFBR3, NR2F2, FOS, BHLHE40, NAV2, PIK3R1, DDR2, MEF2C,
RORA, IGFBP5, AHNAK, ARID5B, AURKB, TIMP3, ABLIM1, ANK3, IGF1R, LPP, ZEB2, ATXN1, TNS1, THBS1, EPAS1, CELF2, DPYSL2, TRPS1, CCND2, HOOK1, KLF4, MARCKS, TXNIP, SOX6, PTP4A3,
BTG2, NRP1, TNS3, LIMCH1, MAF, EGFR, CHD6, VIM, SOX5, MEIS2, HOOK2, DDIT4, BCL11A, MECOM, NFIC, AUTS2, LIFR, MEIS1, NR3C1, SOX9, ABCA1, CADM1, CXCL12, SMARCA2, KLF9,
SOX4, BCL2, SGK1, VCAN, ID3, SORBS2, CD44, PIGU, EBF1, CLU, DUSP6, DUSP12, MBNL1, FGFR1, ETS1, DST, FBN1, PLPPR3, ADD3, CALD1, PRNP, FN1, MLF2, PALLD, RBMS3,
MTSS1, ZFP36L2, SELENOP, CELSR1, RUNX1, NR4A2, MTUS1, TGFBR2, CCND1, CDKN1A, TINAGL1, ANK2, SPARC, CDK6, PRKCSH, FOXO1, KLF6, CRIM1, SEMA6A, TPM1, RERE, ID2, ZBTB16, POLR1G, SORBS1,
PCDHB16, FOXO3, LPAR1, SASH1, EFNA5, ITPR1, SULF2, TGFB2, NDRG1, TSC22D1, NEDD4L, RUNX1T1, GSN, TEAD1, SPTBN1, PLXNA2, LTBP1, SMAD3, GATD3, TRAF3, ATP1B1, APP, RHOB, MYC, EPHA4,
SEMA3C, MAP1B, IRS1, FLNB, ADGRL2, CADPS2, JAG1, NR2F1, PTPRD, MGLL, PSD3, PRKCE, TRIM2, KIAA1217, BCL6, BACH2, FOSL2, PDE4D, ARID1B, UTRN, CCN1, SVIL, AKAP12, PRKCA, DHRS3,
LAMC1, CNN3, SPRY1, TNRC6B, SLC1A3, ALCAM, PDE4B, GAS7, IRS2, NTRK2, FGFR2, PTEN, MSI2, COL4A1, FOXN3, MYO10, ZEB1, CCN2, MAFB, MRTFA, PDGFRA, PDPK1, NAV1, SERPINB8, TIMP2,
RGS2, GJA1, NELL2, ROBO1, FKBP5, SMIM29, CYP1B1, HIPK2, NOTCH2, HEG1, ALDH1A1, DDAH1, CHD7, FRMD4A, MYH10, GLUL, EMP1, SERPINE2, SLC4A4, ITPR2, IRF2BP2, CUX1, FAT1, LMO4, PDCD4,
PMEPA1, CDH2, DPYSL3, SYNE2, ZMIZ1, CAV1, TRIB2, THRB, MXI1, SORL1, LMO7, KLF13, ADAMTS1, PXMP2, ITGA6, ZFP36, PLXDC2, KCNMA1, ITM2C, IGFBP3, MYLK, CITED2, SH3PXD2A, SETBP1, ARID1A,
ANK1, KCTD12, STAT3, NIBAN1, RIN2, NCOR2, CFH, ETV1, ANXA2, TBL1XR1, S1PR1, ID4, TGFBI, SLC40A1, PTPRM, SEMA6D, JARID2, IQGAP2, ANTXR1, EFNB2, NBEA, CREB5, ARRDC3, CD9, IGF1,
FNDC3B, NREP, KITLG, ATP2B4, PCDH7, SYNE1, PTCH1, MBNL2, DMD, ETS2, VEGFA, FOXP2, JUNB, SESN3, AFF3, ZFHX4, PDE4DIP, IGFBP4, NDRG2, MACF1, NCAM1, ERRFI1, CEBPD

Transcription factor: NFIA (nuclear factor I A)
